Organism: Homo sapiens
Source: miEAA, HMDD precursor

microRNAs (8):
- hsa-mir-134
- hsa-mir-140
- hsa-mir-29c
- hsa-mir-302b
- hsa-mir-34a
- hsa-mir-372
- hsa-mir-373
- hsa-mir-601

microRNA set: Carcinoma, Embryonal
